Gene set: vagal ganglion 2
Species: Danio rerio
Database: FishEnrichr library Phenotype GeneRIF Predicted zscore
Set type: genes predicted for the term from their co-expression with genes already linked to it

Genes (90):
dla gfap fezf2 chd5 fbn3 six3b otpa tox igf2bp1 myo18ab nr2f1a dcaf7 vangl2 glra1 fus tnni2a.4 frem3 shox pou3f2b lfng rab11a col18a1a gbx2 lama1 ewsr1a
eno2 tfap2a qkia fgfr1a notch3 mbpa boc otx2b cntn1b evx1 smyhc1 scn8aa gap43 macf1a isl2a nr2e1 gli2b sox2 lamb1a fgfr2 otpb dld pcdh18b actn3a mab21l1
vsx1 myh10 calb2b mylpfa znf503 en2a col4a5 dtnba myhz2 slc1a2b top2b gli1 snap25a fras1 meis1b kdm1a bhlhe22 tnnt3a smarca4a evx2 smo akt2 gli2a mdka lama5
slc4a4a ptch2 nr2f2 dag1 epha4a ndrg4 scrib robo2 col4a6 gsk3ba sptan1 greb1 zeb1b jam3b dpysl3
